Organism: Homo sapiens
Source: Harmonizome dataset InterPro Predicted Protein Domain Annotations
Set type: protein domain
Association: protein-protein domain associations by sequence similarity to domain signatures
Measurement: association by computational motif search

Genes (9):
BRICD5, CNMD, GKN1, GKN2, ITM2A, ITM2B, ITM2C, SFTPC, TNMD

Gene set: BRICHOS domain
Link: https://www.ebi.ac.uk/interpro/entry/IPR007084
